PD243361
Homo sapiens, Probes & Drugs

Targets (5):
- ALDH1A1 (aldehyde dehydrogenase 1 family member A1): biochemical pActivity 5.5
- EGFR (epidermal growth factor receptor): biochemical pActivity 7.12
- FFP: biochemical pActivity 5.4
- KDR (kinase insert domain receptor): biochemical pActivity 8.14
- RORC (RAR related orphan receptor C): biochemical pActivity 5.9
